detection of visible light
Arabidopsis thaliana, Gene Ontology annotations

The series of events in which a visible light stimulus is received by a cell and converted into a molecular signal. A visible light stimulus is electromagnetic radiation that can be perceived visually by an organism; for organisms lacking a visual system, this can be defined as light with a wavelength within the range 380 to 780 nm.

Identifier: GO:0009584
Parent terms: is a detection of light stimulus
Aspect: biological process
Evidence codes: IEA electronic annotation

Genes annotated directly: involved in, IEA (5):
- PHYA (phytochrome A)
- PHYB (phytochrome B)
- PHYC (phytochrome C)
- PHYD (phytochrome D)
- PHYE (phytochrome E)
